monoatomic cation transport
Danio rerio, Gene Ontology annotations

The directed movement of a monoatomic cation, into, out of or within a cell, or between cells, by means of some agent such as a transporter or pore. Monatomic cations (also called simple cations) are positively charged ions consisting of exactly one atom.

Identifier: GO:0006812
Parent terms: is a monoatomic ion transport
Child terms with annotated genes: metal ion transport (406); monoatomic cation transmembrane transport (451)
Aspect: biological process
Further genes annotated only to more specific terms: 465
Evidence codes: IBA biological aspect of ancestor; IDA direct assay; IEA electronic annotation; IGI genetic interaction; IMP mutant phenotype

Genes annotated directly (7):
- p2rx3a (purinergic receptor P2X, ligand-gated ion channel, 3a): acts upstream of or within, IDA PMID:10869573; IDA PMID:10987841; IDA PMID:14580944; IGI with p2rx2 PMID:14580944
- p2rx3b (purinergic receptor P2X, ligand-gated ion channel, 3b): acts upstream of or within, IDA PMID:14580944
- p2rx4a (purinergic receptor P2X, ligand-gated ion channel, 4a): acts upstream of or within, IDA PMID:12127972; IDA PMID:14580944
- p2rx5 (purinergic receptor P2X, ligand-gated ion channel, 5): acts upstream of or within, IDA PMID:12127972; IDA PMID:14580944; IMP PMID:18850305
- p2rx8 (purinergic receptor P2X, ligand-gated ion channel, 8): acts upstream of or within, IDA PMID:14580944
- panx1b (pannexin 1b): involved in, IEA; IBA
- trpc4b (transient receptor potential cation channel, subfamily C, member 4b): acts upstream of or within, IDA PMID:29717981

Genes annotated directly: involved in, IEA (24):
- apnl (actinoporin-like protein)
- atp7b (ATPase copper transporting beta)
- cax2 (cation/H+ exchanger protein 2)
- chrnb1l (cholinergic receptor, nicotinic, beta 1 (muscle) like)
- pknox2 (pbx/knotted 1 homeobox 2)
- si:dkey-162b23.4 (si:dkey-162b23.4)
- slc30a10 (solute carrier family 30 member 10)
- slc30a1a (solute carrier family 30 member 1a)
- slc30a1b (solute carrier family 30 member 1b)
- slc30a2 (solute carrier family 30 member 2)
- slc30a4 (solute carrier family 30 member 4)
- slc30a5 (solute carrier family 30 member 5)
- slc30a7 (solute carrier family 30 member 7)
- slc30a8 (solute carrier family 30 member 8)
- slc30a9 (solute carrier family 30 member 9)
- slc41a1 (solute carrier family 41 member 1)
- slc41a2a (solute carrier family 41 member 2a)
- slc41a2b (solute carrier family 41 member 2b)
- slc41a3 (solute carrier family 41 member 3)
- slc9a1a (solute carrier family 9 member A1a)
- slc9a2 (solute carrier family 9 member 2)
- slc9a6a (solute carrier family 9 member A6a)
- slc9a7 (solute carrier family 9 member 7)
- slc9d1 (solute carrier family 9 member D1)
